leukotriene-C4 synthase activity
Canis lupus familiaris, Gene Ontology annotations

Catalysis of the reaction: leukotriene C(4) = glutathione + leukotriene A(4).

Identifier: GO:0004464
Parent terms: is a carbon-sulfur lyase activity
Aspect: molecular function
Evidence codes: IBA biological aspect of ancestor; IEA electronic annotation

Genes annotated directly (4):
- LTC4S (leukotriene C4 synthase): enables, IEA; IBA
- ALOX5AP (arachidonate 5-lipoxygenase activating protein): enables, IEA
- MGST2 (microsomal glutathione S-transferase 2): enables, IEA; IBA
- MGST3 (microsomal glutathione S-transferase 3): enables, IEA
